Phenotype: regulation of phosphatidylinositol 3-kinase/protein kinase B signal transduction
Species: Danio rerio
Database: ZFIN single-gene phenotypes, by affected structure or process
Description: Any process that modulates the frequency, rate or extent of phosphatidylinositol 3-kinase/protein kinase B signal transduction.
Identifier: GO:0051896
Synonyms: regulation of phosphatidylinositol 3-kinase signaling/protein kinase B signal transduction; regulation of PI3K-PKB/Akt pathway; regulation of PI3K/Akt signal transduction; regulation of PI3K/PKB signal transduction
Parent terms: is a regulation of intracellular signal transduction
Regulates: regulates phosphatidylinositol 3-kinase/protein kinase B signal transduction
Aspect: biological process

Genes whose perturbation gives this phenotype (2):
- stk11 (serine/threonine kinase 11): (disrupted) stk11<hu1960/hu1960> ZDB-PUB-110317-20; (disrupted) stk11<hu1968/hu1968> ZDB-PUB-110317-20
- socs1a (suppressor of cytokine signaling 1a): (disrupted) socs1a<ihb33/ihb33> (AB) ZDB-PUB-150312-1
